Organism: Danio rerio
Source: Gene Ontology annotations
Aspect: biological process
Evidence codes: IMP mutant phenotype

Genes annotated directly (1):
- nr1h3 (nuclear receptor subfamily 1, group H, member 3): acts upstream of or within, IMP PMID:28536535

GO term: regulation of intestinal lipid absorption
Any process that modulates the frequency, rate or extent of intestinal lipid absorption.
Identifier: GO:1904729
Parent terms: is a regulation of intestinal absorption
Regulates: regulates intestinal lipid absorption
